Disease: PHARC syndrome
Species: Homo sapiens
Database: GenCC gene-disease validity submissions
Identifier: MONDO:0012984

Genes (1):
- ABHD12 (abhydrolase domain containing 12, lysophospholipase): definitive (autosomal recessive, ClinGen) PMID:20797687 PMID:22938382; strong (autosomal recessive, Labcorp Genetics (formerly Invitae)) PMID:20797687 PMID:22938382; supportive (autosomal recessive, Orphanet) PMID:20797687; definitive (autosomal recessive, G2P) PMID:20797687 PMID:22938382; 1 more
